Relations of Homo sapiens TIMM50 in MSigDB transcription factor motif sets, through Pathway Commons

TIMM50 has its expression controlled by MYC; ZNF423.